Organism: Mus musculus (genes given as human orthologs)
Source: Harmonizome dataset ENCODE Transcription Factor Binding Site Profiles
Set type: transcription factor binding site profile
Association: gene-transcription factor binding site profile associations by binding of transcription factor near transcription start site of gene in cell line
Measurement: transcription factor DNA-binding by ChIP-seq

Genes (507):
AFMID AGFG2 ALDH6A1 ALMS1 ALYREF ANAPC11 ANAPC15 ANAPC5 ANKLE1 ANP32E ANTKMT AP4M1 APOO ARL6IP6 ATAD2 ATAD5 ATL3 ATM ATP13A3 ATP5MF ATP5PD ATRX AURKB BAG6 BARD1
BIRC5 BOLA1 BRCA1 BRCA2 BRIP1 BRME1 BRMS1L BTBD8 C16orf86 C1orf174 C20orf96 C2CD3 C5orf24 CAMK2N2 CASP2 CASP8AP2 CC2D1A CCDC138 CCDC15 CCHCR1 CCNA2 CCNE1 CCNE2 CCNF CCNYL1
CCP110 CD2BP2 CDC25A CDC37 CDC45 CDC6 CDC7 CDCA2 CDCA5 CDCA7 CDIN1 CDK1 CDT1 CENPH CENPI CENPK CENPO CENPQ CENPS CEP152 CEP250 CEP41 CEP57 CEP57L1 CGAS
CHAF1B CHEK1 CHERP CHTF18 CLHC1 CLSPN CNOT6 CNOT9 CNPY3 COMMD9 CORO2A COX7C COX8A CRAMP1 CSNK2B CSTF2 CTC1 CTDSPL2 CUL1 CYP21A2 DCP2 DDX39B DEK DENND1A DEPDC1
DGCR8 DHFR DHX9 DIAPH3 DLEU2 DNA2 DNAAF2 DNAJC4 DNPH1 DOP1A DSCC1 DTL DTYMK DUSP1 DUT DXO E2F1 E2F2 E2F3 E2F7 E2F8 EFCAB7 EIF1 EIF2S2 EIF3K
EIF4ENIF1 EMC3 EMSY ENKD1 ERCC5 ERH ESCO2 ESPL1 ETAA1 EXO1 EXOSC2 EZH2 EZR FAM111A FAM76B FANCA FANCC FANCD2 FANCI FANCL FANCM FASTKD3 FBXO47 FBXO48 FBXO5
FCHSD2 FEN1 FERRY3 FHOD1 FIGNL1 FKBP3 FMR1 FNBP4 FOXN2 FXN GABPB2 GET3 GINS1 GINS2 GINS3 GNB1L GON7 GPANK1 GPD2 GPR19 GTF2B GTF3C5 H2AC14 H2AC4 H2AC7
H2AX H2AZ2 H2BC3 H2BC7 H3C1 H3C2 H3C3 H3C4 H3C8 H4C1 HAT1 HAUS4 HAUS5 HAUS6 HDGFL2 HELB HELLS HELQ HMGB2 HNRNPD HNRNPUL1 HPRT1 IFT122 IFT140 INCENP
ING5 INTS7 IPO9 IQGAP3 ITGB3BP KASH5 KBTBD8 KCTD2 KCTD9 KIAA0825 KIAA1143 KIF11 KIF13B KIF15 KIF2C KMT5B KNTC1 KPNA3 LARP7 LIG1 LIN52 LMNB1 LRR1 LSM2 LTN1
MAGEB3 MAGOH MAP1A MAP4K1 MBD4 MBNL3 MCM2 MCM3 MCM4 MCM5 MCM6 MCM7 MDC1 MED9 MEPCE MFAP1 MFSD11 MIR449C MMS22L MMUT MNS1 MPZL1 MRNIP MRPL14 MRPL18
MRPL42 MRPL51 MRPS18C MSH2 MSH3 MSH5 MSH6 MSL3 MTO1 MTRR MUTYH MXD3 MYBL2 NADK2 NASP NBR1 NCAPD2 NCAPD3 NCAPG2 NCAPH NDC80 NEIL3 NEMP2 NFYA NMRAL1
NOLC1 NOP58 NPAT NSL1 NSMCE1 NUCKS1 NUP153 NUP155 NUP85 NUSAP1 NXT1 OARD1 ODR4 OIP5 ORC1 P2RX3 PAICS PAQR4 PARS2 PASK PBK PCLAF PCNA PDP1 PDS5B
PFKM PGK1 PGP PHC1 PHF19 PIAS1 PIDD1 PIM1 PKMYT1 PMF1 PML POLA1 POLA2 POLD1 POLD3 POLE2 POLH POLR1G POLR2M POP7 POT1 PPAT PPIA PPIL1 PPIL4
PPME1 PPP1CC PPP1R13L PPP1R7 PPP4R3A PPWD1 PRC1 PRDX4 PRELID3B PRIM1 PRIM2 PRKDC PRPF38A PRPF40A PRPS1 PSMC4 PTMA PTRHD1 RAB3D RAB8A RAD18 RAD51 RAD51AP1 RAD51B RAD51C
RAD54L RANBP1 RANBP3 RASSF3 RAVER1 RBL1 RBM15 RBM3 REV1 RFC1 RFC2 RFC3 RFC4 RHEBL1 RIBC1 RIF1 RMI2 RNASEH2B RNF10 RNF168 RNPS1 RPA1 RPA2 RPRD1B RPUSD1
RRM1 RRM2 RSL1D1 RSRC2 RTEL1 SCAF8 SELENOH SENP1 SESN1 SF3B2 SGSM2 SHCBP1 SHMT1 SHMT2 SIVA1 SKA1 SLBP SLC25A19 SLC39A9 SLC43A3 SLC75A1 SLC9A5 SLF1 SLK SMC1A
SMC2 SMCHD1 SMPD4 SMYD4 SNRPD1 SNU13 SNW1 SOCS4 SPOP SRSF1 SRSF2 SRSF3 SRSF4 SRSF7 SSMEM1 SSRP1 STAG1 SUMO1 SUPT16H SUPT3H SUZ12 TAOK2 TATDN3 TBC1D15 TBC1D24
TCF19 TCP1 TEDC2 TESK2 TEX14 TEX30 TFB1M TFDP1 TICRR TIMELESS TIMM50 TIPE1 TIPIN TJAP1 TK1 TMCO1 TMEM209 TMEM258 TMEM63B TMPO TMUB2 TMX1 TOE1 TOP2A TOPBP1
TOR1AIP1 TOR1AIP2 TPR TRA2A TRA2B TRAIP TRIM27 TRIM39 TRIR TRMT2A TSR1 TSSC4 TTC7A TTF2 TTK TUBA1B TUBB TYMS U2AF1 U2SURP UBAP2 UBR7 UBXN8 UFD1 UGP2
UHRF1 ULK4 UTP3 VPS26B VPS26C VPS37B WDCP WDHD1 WDR76 WDR90 WHR1 WTAP XKR5 XPO5 XRCC2 YBX2 YTHDF3 ZCCHC3 ZCWPW1 ZFPL1 ZFYVE26 ZGRF1 ZMYM4 ZMYND19 ZNF180
ZNF280D ZNF367 ZNF383 ZNF512 ZNF688 ZNF703 ZSWIM9

Set: E2F4_MEL cell line_mm9_1
